Phenotype: wrinkled skin
Species: Rattus norvegicus
Database: Rat Genome Database, Mammalian Phenotype annotations
Description: irregular folds and/or indentations on the skin
Identifier: MP:0001211
Parent terms: is a abnormal skin appearance

Genes whose perturbation gives this phenotype (2):
- Dsg4 (desmoglein 4): PMID:15617564
- Hr (HR, lysine demethylase and nuclear receptor corepressor): PMID:21325752
